SERPINE1 (Homo sapiens): relations recorded in curated interaction databases

SERPINE1 interacts with ACTN4 (HPRD) [PMID 15493875]; ALPI (BioGRID) [PMID 33961781]; ANP32A (IntAct/BioGRID) [PMID 30833792]; ARF1 (BioGRID) [PMID 35831314]; ASS1 (BioGRID) [PMID 31536960]; ATF2 (BIND) [PMID 15546613]; CASP2 (BioGRID) [PMID 35831314]; CD14 (BioGRID) [PMID 33961781]; CFTR (IntAct) [PMID 29924966, 31324722]; E2F1 (BIND) [PMID 11799067]; E2F4 (BIND) [PMID 11799067, 15525513, 15782160]; ELANE (HPRD) [PMID 7521069]; ERP29 (IntAct/BioGRID) [PMID 30833792]; F2 (BioGRID/HPRD) [PMID 10543954, 12709053]; FLI1 (BIND) [PMID 15735734]; GANAB (IntAct/BioGRID) [PMID 30833792]; GCM1 (BIND) [PMID 15864327]; HDLBP (BioGRID) [PMID 36244648]; HNF1A (BIND) [PMID 14988562]; HNF4A (BIND) [PMID 14988562]; HSD17B11 (IntAct/BioGRID) [PMID 32296183]; HSP90B1 (IntAct/BioGRID) [PMID 30833792]; IGFBP5 (BioGRID/HPRD) [PMID 9202242]; JUN (BIND) [PMID 15546613]; KLK2 (HPRD) [PMID 10209959].
SERPINE1 interacts with KMT2A (BIND) [PMID 15960974]; KRT18 (HPRD) [PMID 15493875]; LMNA (BioGRID) [PMID 24623722]; LRP1 (BioGRID/HPRD) [PMID 15001579]; LRP1B (HPRD) [PMID 11384978]; LRP2 (HPRD) [PMID 8344937]; MCCC1 (BioGRID) [PMID 35831314]; MMP3 (HPRD) [PMID 10967118]; MYC (BioGRID) [PMID 35013218]; NOS2 (BioGRID) [PMID 23438482]; ORM1 (IntAct/BioGRID/HPRD) [PMID 11418606, 16272158]; PITX1 (IntAct/BioGRID) [PMID 32296183]; PLAT (IntAct/BioGRID/HPRD) [PMID 2110366, 22449964]; PLAU (IntAct/BioGRID/HPRD) [PMID 2161846, 2544876, 9184208, 9724020, 11266465, 22449964 and 1 more]; PLAUR (HPRD) [PMID 2544876]; PLG (BioGRID/HPRD) [PMID 11113116]; POLR2A (BIND) [PMID 15899964]; PSMA3 (BioGRID) [PMID 21135093]; PSMB1 (BioGRID) [PMID 21135093]; PTBP3 (IntAct) [PMID 22575643]; QSER1 (BioGRID) [PMID 35831314]; RAF1 (BioGRID) [PMID 36244648]; RBL2 (BIND) [PMID 15525513]; SGTA (IntAct/BioGRID) [PMID 25416956, 32296183]; SGTB (IntAct/BioGRID) [PMID 25416956, 32296183].
SERPINE1 interacts with SIM2 (BIND) [PMID 11782478]; SOX2 (BioGRID) [PMID 34732716]; SUZ12 (BIND) [PMID 15225548]; TAF1 (BIND) [PMID 15899964]; TGOLN2 (BioGRID) [PMID 35696571]; THBD (HPRD) [PMID 12709053]; TLX3 (IntAct/BioGRID) [PMID 32296183]; TMEM237 (IntAct/BioGRID) [PMID 32296183]; TRIM67 (BioGRID) [PMID 36215168]; UBQLN1 (IntAct/BioGRID) [PMID 25416956]; UBQLN2 (IntAct/BioGRID) [PMID 32296183]; UBQLN4 (IntAct/BioGRID/HPRD) [PMID 16713569]; USF2 (BioGRID) [PMID 23991099]; VLDLR (HPRD) [PMID 11266465]; VTN (BIND/IntAct/BioGRID/HPRD) [PMID 8830783, 11113116, 12709053, 12808446]; WDR5 (BioGRID) [PMID 33022573].
SERPINE1 is in a complex with PLAT (IntAct) [PMID 14681455, 26324706]; PLAU (IntAct) [PMID 2503541, 8508955, 14681455, 21199867]; VTN (IntAct) [PMID 1695900, 1698787, 10821827, 12808446, 14681455, 21837240].